Organism: Homo sapiens
Source: Gene Ontology annotations
Aspect: biological process
Evidence codes: IBA biological aspect of ancestor; IDA direct assay; IEA electronic annotation; IEP expression pattern; IMP mutant phenotype; ISS sequence or structural similarity; NAS non-traceable author statement

Genes annotated directly (70):
- ARF1 (ARF GTPase 1): involved in, IMP in interaction with taxon 11103 PMID:28389568
- BAX (BCL2 associated X, apoptosis regulator): involved in, IDA PMID:25609812
- CCL19 (C-C motif chemokine ligand 19): involved in, IMP (occurs in dendritic cell, human; causally upstream of positive regulation of dendritic cell chemotaxis) in interaction with taxon 11052 PMID:25754930
- CCL5 (C-C motif chemokine ligand 5): involved in, IEP (occurs in pancreatic acinar cell; occurs in islet of Langerhans) in interaction with taxon 12062 PMID:28146100; IEP (occurs in islet of Langerhans) in interaction with taxon 41846 PMID:28146100; IEP (occurs in islet of Langerhans) in interaction with taxon 47504 PMID:28146100
- CHUK (component of inhibitor of nuclear factor kappa B kinase complex): involved in, IMP PMID:24784232; IEA
- CXCL10 (C-X-C motif chemokine ligand 10): involved in, IEP (occurs in pancreatic acinar cell; occurs in islet of Langerhans) in interaction with taxon 12062 PMID:28146100; IEP (occurs in islet of Langerhans) in interaction with taxon 41846 PMID:28146100; IEP (occurs in islet of Langerhans) in interaction with taxon 47504 PMID:28146100
- DDX3X (DEAD-box helicase 3 X-linked): involved in, IDA PMID:31575075
- EIF5A (eukaryotic translation initiation factor 5A): involved in, IMP PMID:8596953; IMP PMID:9465063
- FMR1 (fragile X messenger ribonucleoprotein 1): involved in, IDA PMID:24514761
- GLI2 (GLI family zinc finger 2): involved in, IDA PMID:9557682
- GSDME (gasdermin E): involved in, IDA PMID:28045099; IEA
- H19 (H19 imprinted maternally expressed transcript): involved in, IMP (occurs in hepatocyte) in interaction with taxon 10407 PMID:31574452
- HIF1A (hypoxia inducible factor 1 subunit alpha): involved in, IDA in interaction with taxon 2697049 PMID:32697943
- HSP90AA1 (heat shock protein 90 alpha family class A member 1): involved in, IDA PMID:25609812
- IFI6 (interferon alpha inducible protein 6): involved in, IMP PMID:26244642
- IFIH1 (interferon induced with helicase C domain 1): involved in, IEP (occurs in pancreatic acinar cell; occurs in islet of Langerhans) in interaction with taxon 12062 PMID:28146100; IEP (occurs in islet of Langerhans) in interaction with taxon 41846 PMID:28146100; IEP (occurs in islet of Langerhans) in interaction with taxon 47504 PMID:28146100
- IFNA10 (interferon alpha 10): involved in, NAS PMID:30936491
- IFNA14 (interferon alpha 14): involved in, NAS PMID:30936491
- IFNA16 (interferon alpha 16): involved in, NAS PMID:30936491
- IFNA17 (interferon alpha 17): involved in, NAS PMID:30936491
- IFNA2 (interferon alpha 2): involved in, NAS PMID:30936491
- IFNA21 (interferon alpha 21): involved in, NAS PMID:30936491
- IFNA4 (interferon alpha 4): involved in, NAS PMID:30936491
- IFNA5 (interferon alpha 5): involved in, NAS PMID:30936491
- IFNA6 (interferon alpha 6): involved in, NAS PMID:30936491
- IFNA7 (interferon alpha 7): involved in, NAS PMID:30936491
- IFNA8 (interferon alpha 8): involved in, NAS PMID:30936491
- IFNAR1 (interferon alpha and beta receptor subunit 1): involved in, NAS PMID:30936491
- IFNAR2 (interferon alpha and beta receptor subunit 2): involved in, NAS PMID:30936491
- IFNB1 (interferon beta 1): involved in, IEP (occurs in pancreatic acinar cell; occurs in islet of Langerhans) in interaction with taxon 12062 PMID:28146100; IEP (occurs in islet of Langerhans) in interaction with taxon 41846 PMID:28146100; IEP (occurs in islet of Langerhans) in interaction with taxon 47504 PMID:28146100; NAS PMID:30936491; 1 more
- IFNE (interferon epsilon): involved in, NAS PMID:30936491
- IFNG (interferon gamma): involved in, NAS PMID:14525967; NAS PMID:15864272
- IFNGR1 (interferon gamma receptor 1): involved in, NAS PMID:15864272
- IFNGR2 (interferon gamma receptor 2): involved in, NAS PMID:15864272
- IFNK (interferon kappa): involved in, NAS PMID:30936491
- IFNL1 (interferon lambda 1): involved in, NAS PMID:30936491
- IFNL2 (interferon lambda 2): involved in, NAS PMID:30936491
- IFNL3 (interferon lambda 3): involved in, NAS PMID:30936491
- IFNL4 (interferon lambda 4 (gene/pseudogene)): involved in, NAS PMID:30936491
- IFNLR1 (interferon lambda receptor 1): involved in, NAS PMID:30936491
- IFNW1 (interferon omega 1): involved in, NAS PMID:30936491
- IL10RB (interleukin 10 receptor subunit beta): involved in, NAS PMID:30936491
- IL12A (interleukin 12A): involved in, IMP (occurs in dendritic cell, human) in interaction with taxon 11052 PMID:25754930
- IL21 (interleukin 21): involved in, ISS; IEA
- IL6 (interleukin 6): involved in, ISS
- IRF3 (interferon regulatory factor 3): involved in, IDA PMID:25609812; IEA
- IRF5 (interferon regulatory factor 5): involved in, IDA (occurs in peripheral blood mononuclear cell) PMID:29046356
- IRGM (immunity related GTPase M): involved in, IMP in interaction with taxon 11103 PMID:28389568
- LGALS8 (galectin 8): involved in, IMP PMID:28077878
- LGALS9 (galectin 9): involved in, IMP in interaction with taxon 11052 PMID:25754930
- MAPK11 (mitogen-activated protein kinase 11): involved in, IMP (occurs in dendritic cell, human; causally upstream of positive regulation of gene expression) in interaction with taxon 11052 PMID:25754930; IEA
- MAPK14 (mitogen-activated protein kinase 14): involved in, IMP (occurs in dendritic cell, human; causally upstream of positive regulation of gene expression) in interaction with taxon 11052 PMID:25754930; IEA
- MIR130A (microRNA 130a): involved in, IMP in interaction with taxon 11103 PMID:23418453
- MIR146A (microRNA 146a): involved in, IDA (occurs in microglial cell) PMID:20181935
- MIR21 (microRNA 21): involved in, IMP (occurs in hepatocyte) in interaction with taxon 10407 PMID:27571873
- MIR29B1 (microRNA 29b-1): acts upstream of or within, IMP in interaction with taxon 489466 PMID:23729669
- MIR302A (microRNA 302a): involved in, IDA (occurs in peripheral blood mononuclear cell) PMID:29046356
- MIR30C1 (microRNA 30c-1): involved in, IMP in interaction with taxon 11103 PMID:23418453
- MIR675 (microRNA 675): involved in, IMP (occurs in hepatocyte) in interaction with taxon 10407 PMID:31574452
- MIR758 (microRNA 758): involved in, IMP PMID:25008898
- NLRP3 (NLR family pyrin domain containing 3): involved in, IDA (directly positively regulates NLRP3 inflammasome complex assembly) PMID:33231615
- OAS1 (2'-5'-oligoadenylate synthetase 1): involved in, IEP (occurs in pancreatic acinar cell; occurs in islet of Langerhans) in interaction with taxon 12062 PMID:28146100; IEP (occurs in islet of Langerhans) in interaction with taxon 41846 PMID:28146100; IEP (occurs in islet of Langerhans) in interaction with taxon 47504 PMID:28146100
- POU2AF1 (POU class 2 homeobox associating factor 1): involved in, ISS; IEA
- POU2F2 (POU class 2 homeobox 2): involved in, ISS
- PYDC5 (pyrin domain containing 5): involved in, IDA PMID:24531343
- RIOK3 (RIO kinase 3): involved in, IMP PMID:24807708
- RRP1B (ribosomal RNA processing 1B): involved in, IDA (has end location nucleoplasm) PMID:26311876
- TOMM70 (translocase of outer mitochondrial membrane 70): involved in, IDA PMID:25609812
- VWCE (von Willebrand factor C and EGF domains): involved in, IEP in interaction with taxon 10407 PMID:16496348; IBA
- ZC3H12A (zinc finger CCCH-type containing 12A): involved in, IDA PMID:23355615

Genes annotated directly: involved in, IEA (13):
- ADAR (adenosine deaminase RNA specific)
- ATF2 (activating transcription factor 2)
- CALR (calreticulin)
- IKBKE (inhibitor of nuclear factor kappa B kinase subunit epsilon)
- IL10RA (interleukin 10 receptor subunit alpha)
- MMP12 (matrix metallopeptidase 12)
- NFKB1 (nuclear factor kappa B subunit 1)
- PENK (proenkephalin)
- SMAD3 (SMAD family member 3)
- TGFB1 (transforming growth factor beta 1)
- TLR3 (toll like receptor 3)
- TLR7 (toll like receptor 7)
- TRIM6 (tripartite motif containing 6)

Complexes and other annotated entities (22):
- Interferon alpha receptor-ligand complex, IFNA1 variant: involved in, NAS PMID:30936491
- Interferon alpha receptor-ligand complex, IFNA10 variant: involved in, NAS PMID:30936491
- Interferon alpha receptor-ligand complex, IFNA14 variant: involved in, NAS PMID:30936491
- Interferon alpha receptor-ligand complex, IFNA16 variant: involved in, NAS PMID:30936491
- Interferon alpha receptor-ligand complex, IFNA17 variant: involved in, NAS PMID:30936491
- Interferon alpha receptor-ligand complex, IFNA2 variant: involved in, NAS PMID:30936491
- Interferon alpha receptor-ligand complex, IFNA21 variant: involved in, NAS PMID:30936491
- Interferon alpha receptor-ligand complex, IFNA4 variant: involved in, NAS PMID:30936491
- Interferon alpha receptor-ligand complex, IFNA5 variant: involved in, NAS PMID:30936491
- Interferon alpha receptor-ligand complex, IFNA6 variant: involved in, NAS PMID:30936491
- Interferon alpha receptor-ligand complex, IFNA7 variant: involved in, NAS PMID:30936491
- Interferon alpha receptor-ligand complex, IFNA8 variant: involved in, NAS PMID:30936491
- Interferon beta receptor-ligand complex: involved in, NAS PMID:30936491
- Interferon epsilon receptor-ligand complex: involved in, NAS PMID:30936491
- Interferon gamma complex: involved in, NAS PMID:14525967
- Interferon gamma receptor-ligand complex: involved in, NAS PMID:15864272
- Interferon kappa receptor-ligand complex: involved in, NAS PMID:30936491
- Interferon lambda receptor-ligand complex, IFNL1 variant: involved in, NAS PMID:30936491
- Interferon lambda receptor-ligand complex, IFNL2 variant: involved in, NAS PMID:30936491
- Interferon lambda receptor-ligand complex, IFNL3 variant: involved in, NAS PMID:30936491
- Interferon lambda receptor-ligand complex, IFNL4 variant: involved in, NAS PMID:30936491
- Interferon omega receptor-ligand complex: involved in, NAS PMID:30936491

GO term: cellular response to virus
Any process that results in a change in state or activity of a cell (in terms of movement, secretion, enzyme production, gene expression, etc.) as a result of a stimulus from a virus.
Identifier: GO:0098586
Parent terms: is a response to virus
